Organism: Homo sapiens
Source: Enrichr library BioPlex 2017
Set type: proteins that physically interact with the named protein or belong to its complex
Resource: http://bioplex.hms.harvard.edu/

Genes (17):
CA14, CD4, CD68, EPHA1, FZD10, PACC1, PNKD, PTGER3, SCARA3, SCCPDH, SIGLECL1, ST6GAL1, TNFSF13B, UXS1, VASN, VIPR2, VSIG2

Set: SAAL1
